GO term: Golgi stack
Species: Rattus norvegicus
Database: Gene Ontology annotations
Description: The set of thin, flattened membrane-bounded compartments, called cisternae, that form the central portion of the Golgi complex. The stack usually comprises cis, medial, and trans cisternae; the cis- and trans-Golgi networks are not considered part of the stack.
Identifier: GO:0005795
Synonyms: Golgi cisternae
Parent terms: is a Golgi apparatus subcompartment
Child terms with annotated genes: Golgi cisterna (102)
Aspect: cellular component
Evidence codes: IBA biological aspect of ancestor; IDA direct assay; IEA electronic annotation; ISO sequence orthology; ISS sequence or structural similarity

Genes annotated directly (10):
- Akap9 (A-kinase anchoring protein 9): is active in, IBA | located in, ISO
- Bet1l (Bet1 golgi vesicular membrane trafficking protein-like): located in, IDA PMID:14742712; IEA; ISO
- Gbf1 (golgi brefeldin A resistant guanine nucleotide exchange factor 1): located in, IDA PMID:10402461
- Golga7 (golgin A7): is active in, IBA | located in, ISS; ISO
- Ica1 (islet cell autoantigen 1): located in, IDA PMID:12682071
- Lpcat2 (lysophosphatidylcholine acyltransferase 2): located in, ISS; ISO
- Lyz2 (lysozyme 2): located in, IDA PMID:9208328
- Nsf (N-ethylmaleimide sensitive factor, vesicle fusing ATPase): is active in, IBA | located in, IDA PMID:11062069
- Plk3 (polo-like kinase 3): located in, ISS; IEA; ISO
- Rab14 (RAB14, member RAS oncogene family): located in, IDA PMID:15004230

Genes annotated directly: located in, ISO (6):
Lypla2, Tmbim4, Trappc4, Mbtps1, Cln3, Rab34

Genes annotated directly: located in, IEA (10):
Akr7a2 Arap1 Dnmbp Mgat2 Nsfl1c Rasip1 Sulf1 Sulf2 Tom1l1 Vcpip1

Genes annotated directly: is active in, IBA (4):
Mgat4b, Uso1, Mgat4a, ENSRNOG00000069701

Genes annotated directly: located in, IEA; ISO (5):
- Cog2 (component of oligomeric golgi complex 2)
- Galnt2 (polypeptide N-acetylgalactosaminyltransferase 2)
- Rab27b (RAB27B, member RAS oncogene family)
- Vrk1 (VRK serine/threonine kinase 1)
- Zfyve1 (zinc finger FYVE-type containing 1)

Genes annotated directly: is active in, IBA | located in, IEA; ISO (4):
AABR07057423.1, Mgat4d, Marchf9, Marchf4

Further genes annotated to more specific terms (98):
A3galt2, Abo, Abo3, Acp3, Atl1, Atp2c1, B3galt6, B4galnt3, B4galnt4, B4galt1, B4galt2, B4galt3, B4galt5, B4galt6, B4galt7, Bcap31, Bet1, Cant1, Chpf, Chpf2, Chsy1, Chsy3, Cit, Csgalnact1, Csgalnact2,
Cttn, Furin, Fut1, Fut2, Fut4, Fut7, Fut8, Gal3st3, Gal3st4, Galnt1, Gcnt1, Ggta1, Glg1, Glt6d3, Golga2, Golga5, Golim4, Golph3, Golph3l, Golt1a, Gorasp2, Gosr1, Gphra, Hace1, Hid1,
Hspd1, Inpp5e, Llgl1, Lyset, Man2a1, Mgat3, Mob4, Necab3, Nsg1, Nsg2, Nucb1, Nucb2, Pcsk5, Pitpnm1, Pld1, Psenen, Rab21, Rab30, RT1-CE16, Sar1a, Sar1b, Scfd1, Sec1, Sgms1, Si,
Slc30a5, Slc30a7, Smpd3, Sorl1, Sort1, St3gal1, St3gal2, St3gal3, St3gal4, St6gal1, St6gal2, Stx16, Tmed2, Tmed3, Tmem115, Tmem59, Tmem87a, Tmem87b, Uxs1, Xylt1, Yipf1, Yipf2, Yipf6
